Organism: Mus musculus
Source: Rat Genome Database disease ontology annotations
Evidence codes: IAGP association of genotype and phenotype; ISO sequence orthology

Genes annotated directly (1):
- Slc35d1 (solute carrier family 35 (UDP-glucuronic acid/UDP-N-acetylgalactosamine dual transporter), member D1): IAGP from MouseDO; ISO from CTD; ISO from OMIM; 1 more

Disease: schneckenbecken dysplasia
An osteochondrodysplasia that is characterized by hypoplastic iliac bones, hypoplastic vertebral bodies, short ribs and broad long bones, prenatally lethal, has material basis in homozygous or compound heterozygous mutation in the SLC35D1 gene on chromosome 1p31.
Identifier: DOID:0050775
Synonyms: chondrodysplasia, lethal neonatal, with snail-like pelvis; SHNKND; SLC35D1-related disorder
Parent terms: is a osteochondrodysplasia
